warfarin
Homo sapiens, DrugCentral

Targets (5):
- CYP2C9 (cytochrome P450 family 2 subfamily C member 9): pKi 4.867; enzyme
- CYP3A4 (cytochrome P450 family 3 subfamily A member 4): pKi 3.98; enzyme
- PCSK7 (proprotein convertase subtilisin/kexin type 7): pIC50 4.61; enzyme
- VKORC1 (vitamin K epoxide reductase complex subunit 1): inhibitor; mechanism of action; pIC50 7; enzyme
- VKORC1L1 (vitamin K epoxide reductase complex subunit 1L1): pKi 4.284; enzyme
